Organism: Homo sapiens
Source: ChEA3 tissue library, fibroblast
Content: genes co-expressed with the factor in samples of this tissue

Co-expressed genes (300):
GIMAP2, CYP4F8, LILRB1, NLRP12, FCAR, ATP1A4, NLRC3, ATP6V0D2, SEC14L6, FAM227A, LY9, ZIM3, AC005281.1, SMIM31, THUMPD3P1, RFFL, PIGR, MAP1LC3C, CTB-167G5.6, CTD-2325A15.3, TCF23, SPN, DNASE1L3, VWA5B1, SPATA6L,
ZNF16, GGT6, FNBP1P1, UNGP1, PLEKHD1, NEIL1, IKZF3, LILRA2, AL354828.1, C2orf81, LYL1, CFAP97D1, PCDHGA8, SLC51A, MYL10, RP11-791G16.2, CTRC, CYP1A2, DNAAF1, RP11-58E21.1, SCML4, ZNF793, TOR1AIP2, ARL11, FAM153B,
GEMIN6, NCMAP, CAPZA1, UNC13C, NIBAN3, RP11-270M14.1, PLA2G2D, PAAF1, SLFN12L, TAPBP, CATSPERG, DNAH3, RP5-1000K24.2, SLC26A8, CCDC158, CA6, SIGLEC8, B3GNT6, CYP4F3, RP11-809N15.3, PLIN5, ARID5B, AARD, SOX7, ZNG1F,
RP1L1, KIR3DX1, CYP2B7P, RP11-1016B18.1, TRIM58, SLC52A1, TMC7, PRXL2C, RP11-307A17.2, CATSPERB, OTUD6A, VAV1, RP5-1198O20.5, OLA1P2, ZNF791, SVOP, ATF7IP2, APOC1P1, PDE6A, MISO1, CYP20A1, VENTXP4, RP11-583F2.1, SYT5, HYAL4,
SFTPB, SGSM1, CLNK, PCDHA9, CEACAM8, TRIM73, FLT3LG, TLCD3B, RCSD1, AC156455.2, FFAR4, RNF222, ZNF674, AC016712.1, RP11-339B9.1, SIM2, RP6-127F18.2, CLEC7A, CLEC3A, WHAMM, CDC20B, TCERG1L, GMFG, ZNF716, CEACAM22P,
AF111168.1, LDHAL6CP, SERPINA10, SPACA9, NT5CP2, FAM227B, ELMO1, CHP1, HAMP, CCDC30, CD300LG, RNF125, RP11-466F5.6, AC110926.4, CTC-281F24.3, AGXT, CTTN, LYPLA2P2, CSNK1A1, SLC19A3, FNIP1, MEFV, WDR93, TMEM105, CD84,
CA5A, RP11-157L3.11, RNF212, CTB-134H23.3, RPL12P30, C2orf92, C1orf167, ZNF670-ZNF695, TERB1, DNAJC22, RASSF6, ELMOD1, ZDHHC8BP, DRC8, PTPN7, SLC36A3, PBOV1, RFX4, ZKSCAN3, YWHAQP5, NAP1L6P, ZNF567, RP1-217P22.2, MDS2, ILDR1,
ZNF114, TTYH1, CTD-3088G3.8, IZUMO2, CHST6, CRTAM, TSLIG3C, MAST1, NOTCH4, LRRC37A5P, TRA2A, PPP1CB, CTD-2651B20.5, TRAPPC2, ZNF583, MCOLN2, PRSS40A, ABCA13, LILRB5, IGHVII-28-2, HECW1, TMPRSS11BNL, AMD1P4, GALR1, LRRC57,
C6orf62, TBL1XR1, TASL, GSDMA, PRRG4, ZNF665, CLEC4C, ZNF713, ACBD7, TRPV1, FHIT, RAP2B, CCDC198, NDUFA5P6, VMAC, ACOT11, COL28A1, MRPS17P1, PRDM7, HPSE, FBXW10, IL23R, NWD1, CHST12, DYNC2LI1,
SACK1F, NT5CP1, IAPP, RTBDN, ABHD1, NOS2P3, RP11-382D8.5, INSL4, HELB, PLA2G4D, ZNF556, RSPH10B2, MYO1F, RP11-85G20.2, MRPL48, APOBEC3A, RSPH10B, CTD-2521M24.4, G6PC1, EYS, IAH1, ZNF662, CCDC122, SIDT1, SYTL1,
DHODH, ODCP, CARD14, C4BPB, FCRL2, INSL6, SEC14L4, CFAP107, SUN3, PINLYP, LILRA6, MYCBPAP, MAP3K15, CYP3A43, ZNF789, TYW5, RP11-288E14.2, TLK1, RP11-153M7.3, BBIP1, FAM186A, CCL22, KLRD1, SMPD3, ZNF843,
C5AR2, NLRP8, MPV17L, PTK6, ZC3H12D, RP11-586D19.1, EIF1AD, TTPA, PTCHD1, ZNF20, PRR4, ARL17B, MT-CYB, TNFRSF9, PSPN, FAM221A, RP11-365F18.3, MAPK1IP1L, RPS6KA5, PRR19, CD300LD, ARID4A, ANKLE1, RP11-614F17.1, STRN3

Transcription factor: ZSCAN22 (zinc finger and SCAN domain containing 22)
